Gene list: Human coronavirus HKU1 membrane glycoprotein (gene: M)
Species: Homo sapiens
Database: Enrichr library Virus-Host PPI P-HIPSTer 2020
Set type: human proteins that interact, or are predicted to interact, with a virus or viral protein
Resource: http://phipster.org/

Genes (9):
- GGA1 (golgi associated, gamma adaptin ear containing, ARF binding protein 1)
- GGA2 (golgi associated, gamma adaptin ear containing, ARF binding protein 2)
- GGA3 (golgi associated, gamma adaptin ear containing, ARF binding protein 3)
- HGS (hepatocyte growth factor-regulated tyrosine kinase substrate)
- STAM (signal transducing adaptor molecule)
- STAM2 (signal transducing adaptor molecule 2)
- TOM1 (target of myb1 membrane trafficking protein)
- TOM1L1 (target of myb1 like 1 membrane trafficking protein)
- TOM1L2 (target of myb1 like 2 membrane trafficking protein)
